Gene set: abnormal platelet function
Species: Homo sapiens
Database: Harmonizome dataset GWASdb SNP-Phenotype Associations
Description: Any anomaly in the function of thrombocytes. (Human Phenotype Ontology, HP_0011869)
Link: http://jjwanglab.org/gwasdb/gwasdb2/gwasdb2/go_trait/HP:0011869
Set type: phenotype
Association: gene-phenotype associations by manual GWAS curation
Measurement: genetic association by data aggregation from genome-wide association and other genetic association studies

Genes (49):
CFAP251 ARHGEF3 JMJD1C DNM3 TMCC2 SH2B3 LOC145837 GP1BA FAR2 F2R TNNT3 EHD3 DOCK8 AP2B1 PTPN11 GRTP1 TPM4 ANKMY1 BRF1 CD226 EXOC3L4 THPO TAOK1 KALRN PEAR1
NFE2 MEF2C CD36 ACAD10 PRELID3B CARMIL1 TPM1 KIF1B RNF145 BAD MACROD2 GLIS3 LDLRAD4 MME IPCEF1 LDHAL6A PCGF5 ANKS1B ZNF583 NEURL1 CASC15 IRAG1 SGCZ KCNQ1
